iModulon: uncharacterized-4 iModulon
Species: Bacillus subtilis 168
Database: iModulonDB, dataset modulome
Category: Uncharacterized
Method: independent component analysis of an RNA expression compendium
Expression variance explained: 0.48%

Member genes:
- fbpB (BSU_04530): [[protein|F899F1EE27E6D503BCC06BC52E3C7FD80B8EF725]]-regulated basic protein, acts as RNA chaperone for [[protein|CE542AE1A32CCD1ABB259E6159F7A37A8078E189]], response to iron limitation [Function unknown]
- yddJ (BSU_04990): unknown [Function unknown]
- BSU_25565: hypothetical protein
- relA (BSU_27600): GTP pyrophosphokinase [Transcription]
